# regulation of Rac protein signal transduction

Organism: Homo sapiens
Source: Gene Ontology annotations
Aspect: biological process
Evidence codes: IBA biological aspect of ancestor; IDA direct assay; IEA electronic annotation; IMP mutant phenotype

Any process that modulates the frequency, rate or extent of Rac protein signal transduction.

Genes annotated directly (10):
- OGT (O-linked N-acetylglucosamine (GlcNAc) transferase): involved in, IDA PMID:18288188
- KBTBD6 (kelch repeat and BTB domain containing 6): involved in, IMP PMID:25684205; IBA; IEA
- KBTBD7 (kelch repeat and BTB domain containing 7): involved in, IMP PMID:25684205; IBA; IEA
- SH3BP1 (SH3 domain binding protein 1): involved in, IBA
- ARHGAP17 (Rho GTPase activating protein 17): involved in, IBA
- CADM4 (cell adhesion molecule 4): involved in, IMP (has input RAC1) PMID:25893857; IBA; IEA
- ARF6 (ARF GTPase 6): involved in, IDA PMID:10036235
- BARGIN: involved in, IBA
- GABARAP (GABA type A receptor-associated protein): involved in, IMP PMID:25684205
- CRK (CRK proto-oncogene, adaptor protein): involved in, IEA

Further genes annotated to more specific terms (29):
- WNT5A (Wnt family member 5A)
- RASGRF1 (Ras protein specific guanine nucleotide releasing factor 1)
- RTN4 (reticulon 4)
- SOS1 (SOS Ras/Rac guanine nucleotide exchange factor 1)
- MIR21 (microRNA 21)
- MIR29B1 (microRNA 29b-1)
- DAG1 (dystroglycan 1)
- STMN3 (stathmin 3)
- CCL19 (C-C motif chemokine ligand 19)
- SRC (SRC proto-oncogene, non-receptor tyrosine kinase)
- CDKL5 (cyclin dependent kinase like 5)
- ARHGAP24 (Rho GTPase activating protein 24)
- AUTS2 (activator of transcription and developmental regulator AUTS2)
- ALS2 (alsin Rho guanine nucleotide exchange factor ALS2)
- LRP4 (LDL receptor related protein 4)
- TNS3 (tensin 3)
- LAMA1 (laminin subunit alpha 1)
- ARHGAP44 (Rho GTPase activating protein 44)
- GRB2 (growth factor receptor bound protein 2)
- MUSK (muscle associated receptor tyrosine kinase)
- FNTA (farnesyltransferase, CAAX box, subunit alpha)
- CCR7 (C-C motif chemokine receptor 7)
- DOK7 (docking protein 7)
- PIK3CG (phosphatidylinositol-4,5-bisphosphate 3-kinase catalytic subunit gamma)
- PIK3CB (phosphatidylinositol-4,5-bisphosphate 3-kinase catalytic subunit beta)
- CRKL (CRK like proto-oncogene, adaptor protein)
- LARGE1 (LARGE xylosyl- and glucuronyltransferase 1)
- SNTA1 (syntrophin alpha 1)
- TEK (TEK receptor tyrosine kinase)

Identifier: GO:0035020
Parent terms: is a regulation of small GTPase mediated signal transduction
Regulates: regulates Rac protein signal transduction
Child terms with annotated genes: negative regulation of Rac protein signal transduction (5); positive regulation of Rac protein signal transduction (25)
